Organism: Homo sapiens
Source: Harmonizome dataset CCLE Cell Line Proteomics
Set type: cell line
Association: gene-cell line associations by differential expression of genes across cell lines
Measurement: protein expression by mass spectrometry

Genes (321):
ANK1, OMA1, PPP2R2B, TAPBPL, HM13, RFTN1, ZSWIM9, RO60, CDK4, SLC4A7, VAC14, DUSP4, RIC8A, OSBPL11, ATF6B, CABLES1, PUM2, RAC2, BICD2, JMY, DHRS13, PELI3, NOVA2, MTHFD2L, MRTO4,
CDK5RAP1, WIPF1, MEA1, TAX1BP1, PIAS2, IFT57, PPP1R15B, TMEM160, SNF8, RAB30, CDC23, ATXN10, RAB5C, ATP5MG, FBXO42, TPRKB, RHBDD3, LONP2, VPS26B, TTC19, PADI3, TXNRD1, PICALM, MAP4K2, POLR2M,
MYO5A, RHPN2, EIF2S1, VAPA, DCLK2, CHMP3, XPR1, CBR1, KLF10, TRAF7, YRDC, CDC16, DOP1B, UTP6, HLA-C, RRP1B, TMCO1, UBXN6, ICAM1, EIF2B4, RNF166, SRP19, RBM22, ERH, GLRX3,
H1-4, RCAN3, MAT2B, EPS15L1, RBPJ, ASCC2, WDFY1, BDH2, MTRF1, PAX1, TRERF1, MOB1B, ABL1, ZPR1, ECHDC3, PHF23, LEMD2, STAU2, RAB2A, COA4, BHMT, TMEM41B, CST7, MAP3K11, PPP1R12C,
SLC25A31, DSP, PBX3, PACS1, HSPA9, CBFA2T2, SLC30A1, COL14A1, HLA-B, MRPL51, TMEM131L, TRIP10, TBPL1, ZNF316, POLR2F, ALKBH7, MBTPS1, SERINC1, CARMIL2, KIFBP, VWA5A, ACP3, WDR41, CSNK1G1, FAM117A,
RAB5A, JAG1, PSMD2, LCP2, SNAPC2, CRTC3, HLA-A, SERBP1, PRADC1, RMDN2, TTC7B, POP4, PTRH1, PIGQ, CFAP20, DPY19L3, HNF1A, CPT2, TUBE1, MRPS14, CCAR2, ZC3H7A, GAPVD1, CRTAP, PARN,
GATB, DENND4B, PPIL1, CISD1, MLKL, NPLOC4, GRSF1, EVL, FIP1L1, SLC16A2, PPP2R2D, PREX1, GTPBP2, MYBBP1A, MYO19, ATRX, MRPS2, AFG2B, RPS6KB1, COL7A1, NUDT19, MKI67, TASOR2, NME7, PUS7,
HECTD1, XPNPEP3, DHCR7, LRCH4, MAEA, CUTA, CLK3, ALDH16A1, CCT7, TERF1, PLEC, MRPS23, MTFMT, FYB1, NOP16, MTMR1, ENGASE, PPP2R3C, KANK1, SDC2, RELB, PANX2, IQGAP2, EIF2AK2, EXOSC8,
TLN2, DDX50, QKI, RTN1, CES1, WDR53, KRT17, ARID1B, CERS2, KIF1A, ATXN2, CASP2, MBD1, C1S, RARS1, SF3A2, SIRPA, PFN2, ACSL4, DNAJC5, RPL30, FNBP4, CFH, MVB12A, UCHL5,
TRAK2, MTM1, RETSAT, DNAJA3, MICU1, ACAD11, DENND3, PRMT1, PURA, SPAG5, PRR15, STX16, PNO1, RPN2, PKLR, USP16, SPHK2, TMEM205, RAB27A, SLC2A6, PRORP, FARS2, HSPD1, APOBEC3G, RPL18,
PSTPIP2, RPS18, GRAMD4, TYK2, IGSF8, LTBR, TSPO, TMCC2, HSP90B2P, NUDT22, C3, SUMF2, HSPG2, FCSK, IFRD2, ATP2B4, PI4K2A, SP140, AP3D1, AHCYL2, EXOSC5, HEATR5A, AASDHPPT, TALDO1, CARS1,
RBM34, UTP15, REEP4, NUP133, MOCOS, IFFO1, SACK1H, XPO1, PGK2, APOBR, LRMDA, LMAN2, TCEAL5, HIF1AN, SEMA4D, POLR1E, KDSR, IGF2BP1, CCDC51, PLG, NCEH1, KRT16, OGDHL, C1orf52, COQ8B,
PDIA3, TMEM267, CDK8, ACP6, ARPC3, GSTCD, PAAF1, SYNGR2, RBPMS, RUFY1, PRMT5, SLC25A25, GSK3A, ANKIB1, ATP6V1E1, PPP3CB, RBMXL1, CLINT1, FASTKD5, GAP43, R3HCC1

Gene list: SW837_LARGE_INTESTINE
Rectal Adenocarcinoma cell line (Cancer Cell Line Encyclopedia)
Link: https://depmap.org/portal/cell_line/SW837_LARGE_INTESTINE
